Transcription factor: ZNF799 (zinc finger protein 799)
Species: Homo sapiens
Database: ChEA3 tissue library, prostate
Content: genes co-expressed with the factor in samples of this tissue

Co-expressed genes (300):
ACTR3C, ZNF136, ZNF85, ZFP30, ZNF525, ZNF254, LRRC19, ZNF181, SLC25A53, NDUFAF6, ZNF566, ZNF443, ZNF100, ZNF573, THAP6, ZNF780B, ZNF708, ZNF44, ZNF780A, ZNF776, ZDHHC21, CCDC171, PUS7L, TMEM161B, ZNF644,
ZNF529, GPR137C, ZNF626, ZNF568, ZBTB11, ZNF606, HAUS3, ZNF253, ZNF43, ZNF284, ZNHIT3, ZNF283, ORC2, MED17, ZNF808, GDAP2, ZNF790, DPH6, ZNF551, ZNF563, RBM41, FBXL4, ATAD2B, ZNF321P, ZNF252P,
ZNF441, SLX4IP, ZNF611, MTHFD2L, ZNF442, ZYG11B, ZNF549, VCPIP1, ZNF570, SPATA17, SCAI, ZNF682, LCORL, ZNF616, RPP14, GCFC2, ZNF28, GPR83, RBM12B, ZNF675, ZNF557, SLC60A2, ZNF528, ZNF430, POLI,
SCN1A, RGS17, PPP1R9A, ZFYVE16, SNAPC3, ALG10B, ZNF714, ZNF674, N4BP2, TRIM33, ZNF559, E2F5, USP15, DR1, ZNF850, ZNF542P, RP11-722G7.1, ZNF33B, ZNF426, PUS10, ZNF429, C8orf44, ZNF530, SLC35A3, ZNF260,
ZNF544, RANBP17, CTD-2245F17.3, ZNF773, UEVLD, ZNF250, SLC30A7, STAU2, NGLY1, RAB3IP, ZNF667, ZNF451, ACSBG1, AC000367.1, RP11-255H23.2, IMMP1L, ZNF480, INIP, ZRANB3, CEP295, TERF1, UBE3D, UTP23, ZNF431, ZNF320,
ZNF543, DNAH14, TMEM65, EFCAB11, PGBD4, DELEC1, STX17, TEX35, ZNF347, MAP2K6, METTL6, ZFP14, BRWD1, ABHD18, ZZZ3, CTD-2026D20.3, EPB41, ZNF555, ZNF585A, ZNF37A, ZNF233, AC005752.10, TMEM170B, PIAS2, SPICE1,
MRPL42, ZNF527, SYNJ2BP, ZNF772, YPEL1, USP33, IRAK1BP1, ZNF678, DLEU1, KRABD5, TIGD1, BLTP3B, TCEANC, IGFL4, CEP83, ZNF93, SEPTIN14, PGBD2, TAS2R4, ZNF148, SERPINA10, HYCC2, CLASP2, ZNF737, ZNF141,
SLC9B1, SPATA7, ZNF721, ZNF124, NAA25, ZNF844, ZNF813, TMEM67, ZNF546, SLC35F5, TTC34, ZNF548, ZDHHC17, MARCHF1, BNIP3P40, ZNF207, ZDHHC15, ANKEF1, ZNF264, ZNF765, MKLN1, GABPB1, PCDHA10, ZNF329, RIF1,
POU5F2, ZNF880, CCDC66, ZNF639, LIN7C, MRE11, FAM9C, RP11-484L7.2, TRMT10B, ZBTB44, CASD1, PWWP2A, TOGARAM1, LINS1, RASGRP4, CEP135, RO60, TYW5, RMDN1, ZNF613, ZNF610, CNTLN, ZNF225, LCLAT1, ZNF564,
LNPK, ZNF195, ZNF677, AVL9, HEMK2, MAGI3, CTCFL, RP1-274L7.4, RUFY2, PIKFYVE, PCBD2, ASPA, ETNK1, FAM185A, ZNF766, HACE1, DDX52, ZSCAN23, VENTXP4, KLRG1, POC1B, SCAF11, MFSD8, EVI5, LRRC8B,
DNAJB14, VNN3P, TRPM7, RP11-2I17.1, RTKN2, DTWD2, CTB-167G5.6, ZNF493, RP5-994D16.11, KLHL23, POLK, TTL, NSUN3, DPY19L3, RP11-1348G14.1, TCEANC2, CDH7, CTD-2311M21.2, USP37, FUT1, ZNF121, CFAP418, PCBP3, CEP97, ATP11B,
NPAP1, LHFPL5, ZNF614, CYP46A1, LIN54, ZNF654, AP002962.1, ZIM3, TXLNGY, ZNF226, OPRM1, METTL8, RP11-453N18.1, RIPPLY3, GSDMA, PATE4, ADGRV1, ZNF680, GVQW1, ZNF81, SECISBP2L, KIAA0586, FZD3, ZNF700, ZNF709
